Set: PMC12178829-mmc4.xlsx-Sheet_4-MEG3-KD_Up-GeneName_AR
Species: Homo sapiens
Database: Harmonizome dataset Rummagene Transcription Factor Associations 2026
Study: PMC12178829
Set type: transcription factor
Association: gene-transcription factor associations from automated text-mining of biomedical literature
Measurement: association by text-mining

Genes (841):
A4GALT, ABCA9, ABCB1, ABCC6, ABCG1, ABHD14A, ABHD14B, ABTB1, ACAP1, ACKR1, ACKR3, ACSF2, ADAMTS13, ADAMTS2, ADAMTS5, ADAP1, ADGRA2, ADH1B, AK1, AKR1B10, AKR1C1, AKR1C2, ALDH3A1, ALDH3B1, ALK,
ALKBH7, ALPP, AMH, AMY2B, ANAPC11, ANG, ANKK1, ANKRD23, ANKRD24, ANKRD65, ANKS3, APOBR, APOD, APOE, APOL1, APRT, AQP9, AR, ARL16, ARL2, ARMC12, ARPC4, ARSA, ASGR1, ASIC3,
ASPHD1, ASPSCR1, ATOH8, ATP2A1, ATP5F1D, ATP5MC2, ATP5ME, ATP6V1F, AURKAIP1, AURKC, B3GAT3, BABAM1, BATF2, BAX, BBC3, BBLN, BCAM, BEST2, BEST4, BGN, BIK, BLOC1S1, BRI3, BST2, BTBD19,
BTK, C12orf57, C19orf33, C1orf122, C1orf53, C1QTNF12, C1QTNF6, C1R, C1S, C5AR2, CA11, CA9, CADM3, CALML6, CAPS, CARD11, CASP14, CATSPERG, CBY1, CCDC106, CCDC157, CCDC159, CCDC74A, CCDC74B, CCDC78,
CCDC88B, CCL5, CCN5, CCN6, CCS, CD14, CD164L2, CD19, CD22, CD7, CD79B, CD81, CD86, CDA, CDC42EP5, CDH16, CDK5RAP3, CDKN2A, CEACAM19, CEBPD, CEL, CERCAM, CFD, CGB7, CGB8,
CHCHD10, CHCHD5, CIMAP1B, CITED4, CKB, CLDND2, CLEC11A, CLEC18B, CLEC2B, CLN3, CLU, CNFN, CNIH2, COL11A2, COL22A1, COL28A1, COL6A1, COL6A2, COMMD4, COMMD6, COMTD1, COPE, COPS9, CORO7, COX14,
COX5B, COX6B1, COX6B2, COX8A, CPM, CPNE7, CRIP2, CRLF2, CRYBA2, CSF3, CSMD1, CST3, CTF1, CTSD, CTSF, CTXN1, CUTA, CXCL10, CXCL11, CXCR4, CYP19A1, CYP1A2, CYP27A1, CYP2A6, CYP2A7,
CYP2B6, CYP2C8, CYP2C9, CYP2D6, CYP2D7, CYP2E1, CYP3A4, CYP4B1, CYS1, CYSRT1, D2HGDH, DAPK2, DCN, DCST2, DDIT3, DDT, DDTL, DECR2, DENND6B, DEPP1, DGCR6L, DHRS3, DHX58, DIPK1B, DLK2,
DNAAF4, DNAJC4, DNASE1L2, DNPH1, DPM3, DPP7, DRD4, DUSP23, EBI3, ECH1, EDF1, EDN2, EEF1A2, EFEMP2, EFNA4, EGF, EGFL7, ELMO3, ELOB, ENDOV, EPHA3, EPHA5, EPHA7, EPHB1, ERBB4,
ERG, ESPN, ETFB, ETV2, ETV7, EXOC3L1, EXOC3L2, EXOSC4, F12, FAAP20, FAM167B, FAM174C, FAM184B, FAM229A, FAM234A, FAM89B, FANK1, FAU, FBF1, FBXL15, FBXO32, FBXO44, FCGR3A, FCGR3B, FDXR,
FIS1, FKBP1B, FKBP2, FLOT1, FLT1, FLT3, FLT4, FLVCR2, FN3K, FNDC10, FOXH1, FPR1, FTCD, FUOM, FUZ, FXYD3, GAA, GABRA6, GADD45GIP1, GALK1, GALNT15, GALT, GAMT, GATA4, GATD3,
GCNA, GDF15, GIPR, GLI1, GLI2, GLI4, GLIPR2, GLIS1, GMPR, GNB1L, GPC3, GPX1, GPX4, GRB7, GRIN2A, GRINA, GRM3, GRN, GSTA1, GSTP1, GUCY2D, H1-2, H2AC25, H2AC6, H2BC5,
H4C14, H4C8, HAGHL, HAPLN3, HCFC1R1, HCN2, HDAC10, HDAC5, HES4, HEXD, HGF, HGFAC, HIGD2A, HINT2, HLA-A, HLA-B, HLA-C, HLA-DOB, HLA-F, HLX, HMOX1, HNF1A, HOXC4, HRCT1, HSD11B1,
HSD11B1L, HSD17B1, HSD17B2, HSD3B1, HSD3B7, HSF4, HSH2D, HSPB8, ID1, IDUA, IFFO1, IFI27, IFI27L1, IFI27L2, IFI35, IFI44, IFI44L, IFI6, IFIT1, IFIT2, IFIT3, IFITM1, IFITM10, IFITM3, IFNL1,
IGF1, IGFBP3, IGFBP4, IGFBP6, IGSF9B, IKZF1, IL24, IL33R, IL3RA, IL4I1, INAFM1, INHA, INKA1, INO80B, IQCC, IRF7, IRF9, ISG15, ISLR, ISYNA1, ITGB1BP2, ITK, IZUMO4, JAK3, JMJD4,
JOSD2, JUNB, KAZALD1, KCNAB2, KCNMB4, KCP, KEL, KIT, KLHL30, KLHL6, KNDC1, KRT14, KRT15, KRT83, KRTAP2-3, KRTCAP3, LAGE3, LAMTOR2, LAMTOR4, LCAT, LCE3D, LCN12, LCN2, LGALS3BP, LGALS9,
LIN7B, LINC02560, LMF1, LMNTD2, LMO1, LMTK1, LRP1B, LRRC27, LRRC56, LRRC61, LRRC75B, LSM7, LTBP3, LY6D, LY6E, LYG1, LYRM9, MADCAM1, MAGI2, MAGIX, MAMSTR, MAOA, MAP1LC3A, MAP4K1, MAPK8IP2,
MBLAC1, MCRIP2, MDK, MEIS3, METRN, METTL26, MFGE8, MGMT, MIB2, MICOS13, MIEN1, MMP12, MMP24OS, MORN3, MPDU1, MPL, MRPL12, MRPL23, MRPL41, MRPL54, MRPL55, MRPS17, MSLN, MT1X, MUC1,
MUC12, MUC6, MX1, MX2, MXD3, MYCN, MYH3, MYL2, MYL6B, MYL9, MYO15B, MYOM1, MZF1, MZT2A, MZT2B, NAA10, NAA38, NAGLU, NAPSA, NAT14, NBL1, NDUFA11, NDUFA3, NDUFA7, NDUFB10,
NDUFB11, NDUFB7, NDUFS8, NECAB2, NECAB3, NENF, NFASC, NFATC4, NFKBIL1, NICOL1, NINJ1, NKX6-1, NME3, NOTCH3, NOTCH4, NOXA1, NPAS1, NPBWR1, NPDC1, NPEPL1, NPIPA1, NPIPB15, NPW, NRTN, NSMCE1,
NT5C, NTHL1, NTRK1, NTRK2, NTRK3, NUDT14, NUPR1, OAS1, OAS2, OASL, ODAD3, ODAPH, OPRM1, ORAI3, OXLD1, P2RX6, PAFAH1B3, PANO1, PANX2, PAPLN, PAQR6, PARP10, PAX5, PAXX, PCBP3,
PCDH12, PCOLCE, PCP2, PCSK1N, PCSK4, PDCD1, PDE6G, PDGFRA, PDGFRB, PDZK1IP1, PEAK3, PEG3, PEMT, PERM1, PET100, PEX11G, PEX16, PF4, PGAP3, PGGHG, PGLS, PHKG2, PHPT1, PIDD1, PIERCE1,
PIGQ, PIK3CG, PILRA, PLA2G4C, PLA2G6, PLAAT2, PLAAT4, PLAC8, PLK5, PLPP2, PLPP4, PMF1, PNPLA7, POLD4, POLR2J3, POLR2L, POMZP3, PPBP, PPDPF, PPP1R16A, PRAF2, PREX2, PRF1, PRKCG, PRKN,
PRODH, PRPF31, PRR22, PRR36, PRRX2, PRSS21, PRSS22, PRSS27, PRSS36, PRXL2A, PSCA, PSD, PSENEN, PSMB9, PSORS1C1, PSPN, PTCH2, PTP4A3, PYCARD, PYROXD2, QTRT1, RAB26, RABAC1, RABL6, RAC3,
RAMP1, RANGRF, RAPGEF3, RAPSN, RASL10A, REC8, REEP2, REM2, RET, REX1BD, RFNG, RGCC, RHBDL1, RHCE, RHPN1, RNASEH2C, RNF112, RNF181, RNF208, ROMO1, RPL13, RPL18, RPL18A, RPL28, RPL36,
RPLP1, RPLP2, RPP21, RPP25L, RPS15, RPS17, RPS19, RPS19BP1, RPS27L, RPS28, RPS9, RRAD, RRAS, RSAD2, RTP4, RUNX1T1, S100A13, S100A4, S100A5, S100A6, S100A8, S100A9, S100P, SAA1, SAA2,
SAMD11, SAT2, SAXO4, SCAND1, SCARF2, SCG5, SCNN1B, SCNN1D, SCO2, SCRN2, SCX, SDHAF2, SDSL, SEC31B, SECTM1, SELENOM, SELENOO, SEMA6C, SERF2, SERPING1, SERTAD1, SEZ6L2, SFTPB, SH2B2, SH2D6,
SHC2, SHF, SHFL, SHH, SHOC1, SHPK, SIGIRR, SLC15A3, SLC22A14, SLC22A16, SLC25A10, SLC27A5, SLC29A4, SLC2A5, SLC33A2, SLC45A1, SLC47A2, SLC48A1, SLC67A1, SLPI, SMIM1, SMIM45, SMO, SMOC1, SMPD3,
SNCG, SOX17, SP140, SPACA6, SPACDR, SPAG4, SPATA32, SPATC1L, SPINK1, SPPL2B, SPRN, SPRR4, SPSB2, SPTA1, SSR4, STAC3, STON1, STRA6, STXBP2, SUGCT, SULT1E1, SURF2, SWSAP1, SYCE1L, SYNE4,
SYNGR1, SYP, SYT12, SYT8, SYTL1, TAF1L, TBC1D17, TCAP, TCEA2, TEDC1, TEK, TERT, TEX22, TGFBR3L, THAP8, THBS3, THOC6, TIMP1, TKFC, TLCD1, TLE6, TM4SF19, TMEM121, TMEM134, TMEM141,
TMEM147, TMEM160, TMEM175, TMEM191C, TMEM198, TMEM205, TMEM208, TMEM219, TMEM225B, TMEM238, TMEM240, TMEM258, TMEM45B, TMEM54, TMEM86B, TMEM89, TMEM8B, TMEM91, TMPRSS2, TMPRSS9, TMSB10, TNFRSF10C, TNFRSF14, TNFRSF25, TNFSF12,
TNNI2, TNNT1, TPGS1, TPM2, TRAPPC6A, TREM1, TREM2, TREX2, TRIM73, TSHR, TSNAXIP1, TSPAN10, TSPO, TSTD1, TTLL1, U2AF1L4, UCN, UCN2, UFSP1, UGT1A5, UGT1A7, UGT1A9, UQCC2, UQCC5, UQCRQ,
UXT, VAMP5, VASN, VEGFB, VMO1, VPS28, VPS9D1, VSIG10L, VSIR, VWCE, WASHC1, WDR83OS, WDR97, WFDC3, WNT1, WNT11, WNT6, YJEFN3, YPEL3, ZFPM1, ZFTRAF1, ZGLP1, ZMYND15, ZNF205, ZNF22,
ZNF284, ZNF358, ZNF385A, ZNF414, ZNF517, ZNF524, ZNF579, ZNF580, ZNF581, ZNF688, ZNF771, ZNF805, ZNHIT1, ZNHIT2, ZP3, ZPLD1
